Set: normal pressure hydrocephalus
Species: Homo sapiens
Database: Harmonizome dataset DISEASES Text-mining Gene-Disease Association Evidence Scores
Description: OMIM mapping confirmed by DO. [SN]. (Human Disease Ontology, DOID_1572)
Set type: disease
Association: gene-disease associations from automated text-mining of biomedical literature
Measurement: association by text-mining

Genes (69):
- SNPH (syntaphilin)
- LRG1 (leucine rich alpha-2-glycoprotein 1)
- SFMBT1 (Scm like with four mbt domains 1)
- SLC6A5 (solute carrier family 6 member 5)
- CEBPZ (CCAAT enhancer binding protein zeta)
- AAMP (angio associated migratory cell protein)
- GLRB (glycine receptor beta)
- ASPSCR1 (ASPSCR1 tether for SLC2A4, UBX domain containing)
- PRAMEF9 (PRAME family member 9)
- VIT (vitrin)
- ADAMTS2 (ADAM metallopeptidase with thrombospondin type 1 motif 2)
- GLRA1 (glycine receptor alpha 1)
- HCRT (hypocretin neuropeptide precursor)
- MAPT (microtubule associated protein tau)
- FXYD5 (FXYD domain containing ion transport regulator 5)
- APOE (apolipoprotein E)
- PTGDS (prostaglandin D2 synthase)
- NPY (neuropeptide Y)
- NPFF (neuropeptide FF-amide peptide precursor)
- YWHAB (tyrosine 3-monooxygenase/tryptophan 5-monooxygenase activation protein beta)
- DBI (diazepam binding inhibitor, acyl-CoA binding protein)
- PYY (peptide YY)
- VIP (vasoactive intestinal peptide)
- MRS2 (magnesium transporter MRS2)
- NPS (neuropeptide S)
- CHAT (choline O-acetyltransferase)
- E2F5 (E2F transcription factor 5)
- MBP (myelin basic protein)
- IRF6 (interferon regulatory factor 6)
- PRB3 (proline rich protein BstNI subfamily 3)
- KLK8 (kallikrein related peptidase 8)
- MLX (MAX dimerization protein MLX)
- KCNA5 (potassium voltage-gated channel subfamily A member 5)
- ALB (albumin)
- MRPL49 (mitochondrial ribosomal protein L49)
- BDKRB2 (bradykinin receptor B2)
- PSEN1 (presenilin 1)
- SST (somatostatin)
- HPN (hepsin)
- PRRC2A (proline rich coiled-coil 2A)
- TIMP4 (TIMP metallopeptidase inhibitor 4)
- APOD (apolipoprotein D)
- TGFB2 (transforming growth factor beta 2)
- MAPK14 (mitogen-activated protein kinase 14)
- AVP (arginine vasopressin)
- TTR (transthyretin)
- EFS (embryonal Fyn-associated substrate)
- ADORA2A (adenosine A2a receptor)
- EXTL3 (exostosin like glycosyltransferase 3)
- AQP4 (aquaporin 4)
- IL10 (interleukin 10)
- ENO2 (enolase 2)
- AMBP (alpha-1-microglobulin/bikunin precursor)
- ADRA1D (adrenoceptor alpha 1D)
- AQP1 (aquaporin 1 (Colton blood group))
- CNTF (ciliary neurotrophic factor)
- GCH1 (GTP cyclohydrolase 1)
- DES (desmin)
- AHSG (alpha 2-HS glycoprotein)
- FABP3 (fatty acid binding protein 3)
- XRCC6 (X-ray repair cross complementing 6)
- L1CAM (L1 cell adhesion molecule)
- TF (transferrin)
- CLU (clusterin)
- GAL (galanin and GMAP prepropeptide)
- AQP2 (aquaporin 2)
- BDNF (brain derived neurotrophic factor)
- TRIM37 (tripartite motif containing 37)
- VIM (vimentin)
